microRNA: cfa-miR-574
Species: Canis lupus familiaris
Database: miRDB v6.0
Method: targets predicted by MirTarget, scored from 50 to 100; a score above 80 is most likely real

Predicted targets, score 80 to 90 (1):
- ATG2B (autophagy related 2B)

Transcript models since retired from RefSeq, score 80 or more (1):
- XM_014116147
